Organism: Mus musculus
Source: miEAA, GO Annotations indirect mature

microRNAs (1):
- mmu-miR-205-5p

microRNA set: negative regulation of thioredoxin peroxidase activity by peptidyl-threonine phosphorylation (GO:1903125)
